# Bednar's tumor

Organism: Homo sapiens
Source: Enrichr library Rare Diseases GeneRIF Gene Lists
Set type: genes associated with a disease
Resource: https://www.ncbi.nlm.nih.gov/gene/about-generif

Genes (40):
MLANA MAD2L1 FASLG MTOR SOX2 CD34 CD163 TP53 MMP1 PDGFB CD99 PDGFRB GNRH1 APOD MME NES CTSK KIT PDGFRA MMP12 DES MSH2 PDGFA TGFBR2 KMT2D
COL1A1 PTGS2 CDKN2A KDM6A CTAG1B TERT MIR205 LRP1 SMARCB1 MUC4 MKI67 SPI1 GRIA2 CDK4 RARB
